Organism: Rattus norvegicus
Source: Reactome, Enrichment Map gene sets
Note: members projected from human orthologs

Genes (25):
- Ap2m1 (adaptor related protein complex 2 subunit mu 1)
- Clta (clathrin, light chain A)
- Cltb (clathrin, light chain B)
- Cltc (clathrin heavy chain)
- Dab2 (DAB adaptor protein 2)
- Dnm1 (dynamin 1)
- Dnm2 (dynamin 2)
- Gja1 (gap junction protein, alpha 1)
- Gja10 (gap junction protein, alpha 10)
- Gja3 (gap junction protein, alpha 3)
- Gja4 (gap junction protein, alpha 4)
- Gja5 (gap junction protein, alpha 5)
- Gja8 (gap junction protein, alpha 8)
- Gjb1 (gap junction protein, beta 1)
- Gjb2 (gap junction protein, beta 2)
- Gjb3 (gap junction protein, beta 3)
- Gjb4 (gap junction protein, beta 4)
- Gjb5 (gap junction protein, beta 5)
- Gjb6 (gap junction protein, beta 6)
- Gjc1 (gap junction protein, gamma 1)
- Gjc2 (gap junction protein, gamma 2)
- Gjd2 (gap junction protein, delta 2)
- Gjd3 (gap junction protein, delta 3)
- Gjd4 (gap junction protein, delta 4)
- Myo6 (myosin VI)

Pathway: Gap junction trafficking
Identifier: R-RNO-190828.1
